Organism: Homo sapiens
Source: DisGeNET, all sources
Class: Finding

Score 0.1 to 0.3 (6):
- GCK (glucokinase)
- INS (insulin)
- PDX1 (pancreatic and duodenal homeobox 1)
- KCNJ11 (potassium inwardly rectifying channel subfamily J member 11)
- PAX4 (paired box 4)
- ABCC8 (ATP binding cassette subfamily C member 8)

Disease: Beta-cell dysfunction
UMLS: C1969875
